Transcription factor: ANHX (anomalous homeobox)
Species: Homo sapiens
Database: ChEA3 tissue library, hematopoietic
Content: genes co-expressed with the factor in samples of this tissue

Co-expressed genes (300):
CT476828.1, CT476828.10, CT476828.12, CT476828.13, CT476828.14, CT476828.16, CT476828.17, CT476828.18, CT476828.19, CT476828.2, CT476828.23, CT476828.24, CT476828.25, CT476828.3, CT476828.4, CT476828.6, CT476828.9, AC006133.7, RP11-93K22.7, RP11-272G22.1, IGHVIII-67-2, PRAMEF10, VN1R92P, USP9YP27, CYCSP8,
SPANXN3, TUBB8P5, OR10J7P, CPXCR1, OR2M7, PGAM1P9, RP11-56P9.8, CST11, RAB28P3, FSHB, SLC20A1P1, ASCL3, RP11-7G12.2, DPP3P1, DUX4L8, MTND4P31, EEF1A1P40, PNLIP, SOX3, CA15P2, VN1R34P, SSU72L4, MTHFR, RP11-118M12.1, LMAN1L,
AQP12A, RP11-795A2.3, RP13-26D14.2, RP11-305A4.5, OR4D10, OR11K2P, ADAM3B, FAM166AP9, TAS2R2, TMEM202, MBD3L4, HSPA8P18, TRBV25OR9-2, SLC9B1P3, RP11-852E15.1, SLC22A7, C11orf16, DUX4L20, DUX4L22, DUX4L23, DUX4L24, OR1F2P, DUX4L25, RP11-275N1.3, RP11-81M19.3,
CH507-236L23.5, CLUHP5, HNRNPCP9, CH507-9B2.9, H2AB3, DBX2, C2CD4D, IGLV3-4, ELK2AP, AC004870.5, MAPKAPK5P1, IGLCOR22-2, RP11-677O4.4, RP11-64D22.5, HNRNPABP1, PCMTD1P1, MTCYBP31, CNOT7P2, YBX1P5, OR4F16, OR4F29, SNX18P14, CTB-60B18.22, GMPSP1, KCNK16,
ACTR3BP3, RP11-702C7.2, HINT3, MBD3L3, OPN1MW3, RAC1P9, PPATP2, PLK5, CTC1, HM190170.1, ORAI2, RP11-809H16.3, HNRNPDLP4, CYP2G2P, TRIM51DP, OR4U1P, AQP12B, DAO, ASS1P5, RP11-451H23.2, TMEM107, RP11-707M1.7, OR10H3, CICP11, AC007742.3,
ELOCP26, MEIOSIN, AC064850.4, EXOC7P1, MTND5P18, RP11-404F10.6, RPL12P23, RP11-707M1.1, RP11-62H7.3, HES7, IFNL4, RP4-799P18.5, CLEC9A, ELOCP22, RP11-572M11.2, RPL12P34, TRIM64DP, AC073150.6, SPTLC1P3, PCBP3, SCML2P1, RPS2P25, DUX4L45, NF1P12, ZDBF2,
RP11-294C11.3, PGLYRP2, ALG5, RP11-500M8.6, RP11-506H20.2, SNRPGP2, OR7E129P, AADACL3, CTD-2355J17.2, RP11-520H14.1, SDR9C7, ARL6IP1P2, FAM166AP5, HDHD3, CTB-54O9.9, CEACAM18, HOXD3, TMEM139, RP11-748L13.7, EBLN1, TUBA3C, RP11-748H22.1, CTC-534B23.1, MYOG, OR51A5P,
NEFHP1, HMGCS2, ALOX12P1, ZNF280A, PRSS38, IFNA13, EMX2, RP13-582O9.6, RP11-69H7.2, RPL36AP35, UBTFL9, RNASEH1P1, LETM1P2, LA16C-60G3.7, SFTPC, CFAP157, RP11-557J10.3, RP11-723O4.3, RP5-874C20.7, TAGLN2P1, RTL3, SOAT2, GFY, RNF7, PPM1N,
KLF14, ZNF324B, RP11-436M15.1, SOX8, HMGB4, ZNF75A, PABPC1P12, LRRTM1, NTMT2, CACNA1E, KARS1P1, EFR3B, SLC25A48, AC024067.1, CDY5P, CDY9P, OR7E23P, GBP1P1, SLC16A11, RP5-875O13.6, MDGA2, HMGN1P14, SCUBE1, RPL5P4, RP11-9E13.4,
UCN2, NF1P8, PAX2, LMO3, PES1P1, RP11-395C3.1, GATA5, ZNF840P, RPS3AP46, CSMD1, ZNF66, NCBP3, GRIA4, CELF5, FGF18, GCM1, SOWAHB, HBZP1, RP11-320A16.1, RP11-115D7.3, PGBD4, FOXD4L4, AC130360.8, SDC3, AC125238.2,
UBTFL11, RP4-609E1.2, H3C9P, PCDH17, SMLR1, RBP3, RP11-438L7.3, BATF2, ADAMTS18, ACTR5, ARHGAP44, RP4-801G22.3, OR4K14, TRIP11, SAMD13, ST13P2, NHLH2, MTHFD2P1, AC091493.1, PCMTD1P2, RP11-438P9.2, HOMER2P2, AP000593.5, TMC5, RPL3P8,
OXCT2, SLC22A24, RP11-529A4.16, ADRB1, CELF4, USP9YP15, RP11-110F24.1, AC073143.1, H2AC25, RP11-500G9.1, SPATA31E2P, OR5T2, RP11-15D14.1, DEFB135, ADAM20P2, CDH13, RP11-326K13.2, CTD-2367A17.1, OR14J1, GRXCR1, EI24P1, RP11-196G18.1, SEC63P2, OR7A15P, CTBP2P1
